catecholamine uptake
Homo sapiens, Gene Ontology annotations

The directed movement of catecholamine into a cell.

Identifier: GO:0090493
Parent terms: is a organic hydroxy compound transport; is a nitrogen compound transport
Child terms with annotated genes: norepinephrine uptake (7); dopamine uptake (9)
Aspect: biological process
Evidence codes: IEA electronic annotation

Genes annotated directly (2):
- SLC22A3 (solute carrier family 22 member 3): involved in, IEA
- SLC6A2 (solute carrier family 6 member 2): involved in, IEA

Further genes annotated to more specific terms (7):
SNCA, SLC22A2, SLC22A1, MAPK15, SLC29A4, SLC18A1, SLC6A3
